Disease: Single Seizure
Species: Homo sapiens
Database: DisGeNET, all sources
UMLS: C0751110
Class: Disease or Syndrome

Score 0.3 or more (101):
- IL6 (interleukin 6)
- ABAT (4-aminobutyrate aminotransferase)
- ACAT1 (acetyl-CoA acetyltransferase 1)
- ACHE (acetylcholinesterase (Yt blood group))
- ADCYAP1 (adenylate cyclase activating polypeptide 1)
- ADORA2A (adenosine A2a receptor)
- ADRA1B (adrenoceptor alpha 1B)
- AGT (angiotensinogen)
- ALAD (aminolevulinate dehydratase)
- ALPL (alkaline phosphatase, biomineralization associated)
- APEX1 (apurinic/apyrimidinic endodeoxyribonuclease 1)
- APOE (apolipoprotein E)
- ATP7A (ATPase copper transporting alpha)
- BCHE (butyrylcholinesterase)
- BDNF (brain derived neurotrophic factor)
- CAT (catalase)
- CCK (cholecystokinin)
- CHAT (choline O-acetyltransferase)
- CHRM1 (cholinergic receptor muscarinic 1)
- CHRNA3 (cholinergic receptor nicotinic alpha 3 subunit)
- CHRNA4 (cholinergic receptor nicotinic alpha 4 subunit)
- CHRNA5 (cholinergic receptor nicotinic alpha 5 subunit)
- CHRNA7 (cholinergic receptor nicotinic alpha 7 subunit)
- CHRNB4 (cholinergic receptor nicotinic beta 4 subunit)
- CLU (clusterin)
- ABCC2 (ATP binding cassette subfamily C member 2)
- CNR1 (cannabinoid receptor 1)
- CRH (corticotropin releasing hormone)
- CYP11A1 (cytochrome P450 family 11 subfamily A member 1)
- DRD1 (dopamine receptor D1)
- DRD2 (dopamine receptor D2)
- DRD3 (dopamine receptor D3)
- FAAH (fatty acid amide hydrolase)
- FGF2 (fibroblast growth factor 2)
- FOXG1 (forkhead box G1)
- FOS (Fos proto-oncogene, AP-1 transcription factor subunit)
- GABRA5 (gamma-aminobutyric acid type A receptor subunit alpha5)
- GAD2 (glutamate decarboxylase 2)
- GAMT (guanidinoacetate N-methyltransferase)
- GNB3 (G protein subunit beta 3)
- GRIK1 (glutamate ionotropic receptor kainate type subunit 1)
- HTR1A (5-hydroxytryptamine receptor 1A)
- HTR1B (5-hydroxytryptamine receptor 1B)
- IDH2 (isocitrate dehydrogenase (NADP(+)) 2)
- IFNB1 (interferon beta 1)
- IL1B (interleukin 1 beta)
- IMPA1 (inositol monophosphatase 1)
- INS (insulin)
- KCNA2 (potassium voltage-gated channel subfamily A member 2)
- KCNJ11 (potassium inwardly rectifying channel subfamily J member 11)
- KCNQ2 (potassium voltage-gated channel subfamily Q member 2)
- LEP (leptin)
- LETM1 (leucine zipper and EF-hand containing transmembrane protein 1)
- MECP2 (methyl-CpG binding protein 2)
- MT3 (metallothionein 3)
- NGF (nerve growth factor)
- NGFR (nerve growth factor receptor)
- NOS1 (nitric oxide synthase 1)
- NOS2 (nitric oxide synthase 2)
- NPY (neuropeptide Y)
- OPRK1 (opioid receptor kappa 1)
- OPRM1 (opioid receptor mu 1)
- OXT (oxytocin/neurophysin I prepropeptide)
- PAM (peptidylglycine alpha-amidating monooxygenase)
- PDYN (prodynorphin)
- POLG (DNA polymerase gamma, catalytic subunit)
- POMC (proopiomelanocortin)
- PRKCD (protein kinase C delta)
- PTGS2 (prostaglandin-endoperoxide synthase 2)
- PVALB (parvalbumin)
- REST (RE1 silencing transcription factor)
- SLC1A1 (solute carrier family 1 member 1)
- SLC2A1 (solute carrier family 2 member 1)
- SLC6A1 (solute carrier family 6 member 1)
- SLC6A2 (solute carrier family 6 member 2)
- SLC8A1 (solute carrier family 8 member A1)
- SLC8A3 (solute carrier family 8 member A3)
- SOD2 (superoxide dismutase 2)
- SST (somatostatin)
- SSTR2 (somatostatin receptor 2)
- CDKL5 (cyclin dependent kinase like 5)
- SYN2 (synapsin II)
- TBCD (tubulin folding cofactor D)
- TCF4 (transcription factor 4)
- TRH (thyrotropin releasing hormone)
- TSC1 (TSC complex subunit 1)
- TSC2 (TSC complex subunit 2)
- SLC30A1 (solute carrier family 30 member 1)
- MPDZ (multiple PDZ domain crumbs cell polarity complex component)
- NRP2 (neuropilin 2)
- SIGMAR1 (sigma receptor chaperone 1)
- PNKP (polynucleotide kinase 3'-phosphatase)
- GHRL (ghrelin and obestatin prepropeptide)
- RBFOX1 (RNA binding fox-1 homolog 1)
- CNNM2 (cyclin and CBS domain divalent metal cation transport mediator 2)
- PLPPR1 (phospholipid phosphatase related 1)
- SLC17A7 (solute carrier family 17 member 7)
- SLC12A5 (solute carrier family 12 member 5)
- MIB1 (MIB E3 ubiquitin protein ligase 1)
- PIGM (phosphatidylinositol glycan anchor biosynthesis class M)
- HCN1 (hyperpolarization activated cyclic nucleotide gated potassium channel 1)

Score 0.1 to 0.3 (1):
ABCB1
